Disease: Circling behavior
Species: Homo sapiens
Database: DisGeNET, all sources
UMLS: C3668948
Class: Mental or Behavioral Dysfunction

Score below 0.1, mostly text-mined (14):
MYO7A, MYO15A, DDC, DRD2, KCNQ1, NOS1, NOS2, SLC6A3, TH, CLRN1, CELSR1, MCOLN3, MCTP1, GRXCR1
